GO term: positive regulation of protein folding
Species: Gallus gallus
Database: Gene Ontology annotations
Description: Any process that activates or increases the frequency, rate or extent of protein folding.
Identifier: GO:1903334
Synonyms: up regulation of protein folding; up-regulation of protein folding; upregulation of protein folding
Parent terms: is a positive regulation of cellular process; is a regulation of protein folding
Regulates: positively regulates protein folding
Child terms with annotated genes: positive regulation of protein refolding (1)
Aspect: biological process
Evidence codes: IEA electronic annotation

Genes annotated directly (2):
- DNAJB1 (DnaJ heat shock protein family (Hsp40) member B1): involved in, IEA
- POFUT2 (protein O-fucosyltransferase 2): involved in, IEA

Further genes annotated to more specific terms (1):
NAA10
